Organism: Homo sapiens
Source: DisGeNET, curated associations
Class: Neoplastic Process

Associated genes (9):
- HNF1A (HNF1 homeobox A): score 0.70; CGI; 0 papers
- A2M (alpha-2-macroglobulin): score 0.50; CTD; 1 papers
- CTNNB1 (catenin beta 1): score 0.40; CTD; 1 papers
- HRAS (HRas proto-oncogene, GTPase): score 0.32; CTD; 1 papers
- NR1I3 (nuclear receptor subfamily 1 group I member 3): score 0.32; CTD; 1 papers
- PTEN (phosphatase and tensin homolog): score 0.31; CTD; 1 papers
- CDKN1B (cyclin dependent kinase inhibitor 1B): score 0.30; CTD; 1 papers
- UBE2E2 (ubiquitin conjugating enzyme E2 E2): score 0.30; CTD; 1 papers
- TMEM70 (transmembrane protein 70): score 0.30; CTD; 1 papers

Disease: Hepatocellular Adenoma
UMLS: C0206669
